GOBP_POSITIVE_REGULATION_OF_RNA_POLYMERASE_II_TRANSCRIPTION_PREINITIATION_COMPLEX_ASSEMBLY
Mus musculus, MSigDB 2026.2.Mm, GO biological process

positive regulation of RNA polymerase II transcription preinitiation complex assembly

Exact source: GO:0045899

Members (8):
Ahr Cand1 Creb1 Ikzf1 Psmc6 Sub1 Trp53 Wnt10b
